# g2 dna damage checkpoint

Organism: Homo sapiens
Source: Harmonizome dataset GO Biological Process Annotations
Set type: biological process
Association: gene-biological process associations from curated gene annotations
Measurement: association by literature curation

A cell cycle checkpoint that detects and negatively regulates progression from G2 to M phase in the cell cycle in response to DNA damage. (Gene Ontology, GO_0031572)

Genes (35):
- ABRAXAS1 (abraxas 1, BRCA1 A complex subunit)
- BABAM1 (BRISC and BRCA1 A complex member 1)
- BABAM2 (BRISC and BRCA1 A complex member 2)
- BLM (BLM RecQ like helicase)
- BRCA1 (BRCA1 DNA repair associated)
- BRCC3 (BRCA1/BRCA2-containing complex subunit 3)
- BRSK1 (BR serine/threonine kinase 1)
- C10orf90 (chromosome 10 open reading frame 90)
- CCNA2 (cyclin A2)
- CCNG1 (cyclin G1)
- CDC14B (cell division cycle 14B)
- CDK1 (cyclin dependent kinase 1)
- CDK5RAP3 (CDK5 regulatory subunit associated protein 3)
- CHEK1 (checkpoint kinase 1)
- CLSPN (claspin)
- DTL (denticleless E3 ubiquitin protein ligase adapter)
- FOXN3 (forkhead box N3)
- FOXO4 (forkhead box O4)
- FZR1 (fizzy and cell division cycle 20 related 1)
- HMGA2 (high mobility group AT-hook 2)
- IER3 (immediate early response 3)
- MAPKAPK2 (MAPK activated protein kinase 2)
- MBD4 (methyl-CpG binding domain 4, DNA glycosylase)
- MRE11 (MRE11 double strand break repair nuclease)
- NBN (nibrin)
- NEK11 (NIMA related kinase 11)
- NEK6 (NIMA related kinase 6)
- PLK1 (polo like kinase 1)
- PLK5 (polo like kinase 5 (inactive))
- RBBP8 (RB binding protein 8, endonuclease)
- SYF2 (SYF2 pre-mRNA splicing factor)
- TAOK1 (TAO kinase 1)
- TAOK2 (TAO kinase 2)
- TAOK3 (TAO kinase 3)
- UIMC1 (ubiquitin interaction motif containing 1)

Link: http://amigo.geneontology.org/amigo/term/GO:0031572
